GO term: chitin catabolic process
Species: Xenopus laevis
Database: Gene Ontology annotations
Description: The chemical reactions and pathways resulting in the breakdown of chitin, a linear polysaccharide consisting of beta-(1->4)-linked N-acetyl-D-glucosamine residues.
Identifier: GO:0006032
Synonyms: beta-1,4-linked N-acetylglucosamine catabolic process; beta-1,4-linked N-acetylglucosamine catabolism; chitin breakdown; chitin catabolism; chitin degradation
Parent terms: is a aminoglycan catabolic process; is a chitin metabolic process; is a glucosamine-containing compound catabolic process
Aspect: biological process
Evidence codes: IEA electronic annotation

Genes annotated directly: acts upstream of or within, IEA (4):
- chit1.S (chitinase 1 (chitotriosidase) S homeolog)
- ctbs.L (chitobiase L homeolog)
- ctbs.S (chitobiase S homeolog)
- XB5763442.S (provisional ortholog of chitinase acidic S homeolog)
